ALX1 (Homo sapiens): relations recorded in curated interaction databases

ALX1 interacts with ALX4 (IntAct/HPRD) [PMID 9847249, 20211142]; APCS (IntAct/BioGRID) [PMID 32296183]; CFTR (IntAct) [PMID 31324722]; CLIC3 (IntAct/BioGRID) [PMID 32296183]; CREBBP (HPRD) [PMID 12929931]; EEF1D (IntAct/BioGRID) [PMID 32296183]; EP300 (HPRD) [PMID 12929931]; GRP (IntAct/BioGRID) [PMID 32296183]; IPO13 (IntAct/BioGRID/HPRD) [PMID 16189514]; KAT5 (IntAct/BioGRID) [PMID 32296183]; KRTAP4-4 (IntAct/BioGRID) [PMID 32296183]; MPL (BioGRID) [PMID 33961781]; NPM1 (BioGRID) [PMID 32296183]; NR3C1 (BioGRID) [PMID 31182584]; NUP35 (BioGRID) [PMID 32344865]; OR52L1 (IntAct/BioGRID) [PMID 32296183]; PACRGL (IntAct/BioGRID) [PMID 32296183]; PML (BioGRID) [PMID 32296183]; RARA (IntAct/BioGRID) [PMID 32296183]; RBM45 (IntAct/BioGRID) [PMID 32296183]; SRA1 (BioGRID) [PMID 20398657]; UROC1 (IntAct/BioGRID) [PMID 32296183]; ZBTB38 (BioGRID) [PMID 29490077]; ZNF300 (IntAct/BioGRID) [PMID 32296183].